Relations of Homo sapiens SNORD12C in curated interaction databases, through Pathway Commons

SNORD12C interacts with SIRT7 (BioGRID) [PMID 26867678].